hypertensive heart disease
Homo sapiens, Alliance of Genome Resources disease annotations

A heart disease that is caused by high blood pressure.

Identifier: DOID:11516
Parent terms: is a heart disease
Evidence codes: IEA electronic annotation; IEP expression pattern

Associated genes (2):
- MIR21 (microRNA 21): marker, IEP PMID:32040481
- NPPB (natriuretic peptide B): implicated via orthology, IEA based on Nppb (Rno)
